cone-rod dystrophy 7
Homo sapiens, Rat Genome Database disease ontology annotations

A cone-rod dystrophy that has material basis in variation in the chromosome region 6q13.

Identifier: DOID:0111012
Synonyms: CORD7
Parent terms: is a cone-rod dystrophy; is a retinitis pigmentosa
Evidence codes: IAGP association of genotype and phenotype

Genes annotated directly (1):
- RIMS1 (regulating synaptic membrane exocytosis 1): IAGP from ClinVar; IAGP from ClinVar PMID:25741868; IAGP from ClinVar PMID:28492532
